Organism: Homo sapiens
Source: ChEA3 tissue library, fibroblast
Content: genes co-expressed with the factor in samples of this tissue

Co-expressed genes (300):
OR2W3, OR2L1P, SMURF2, SLC20A1, IGKV1OR-2, FRMD4A, WDFY2, TSPAN14, DNMBP, DCBLD2, ITPRID2, SPRED3, PLEKHG5, MT-ND5, IGF2BP3, MT-ND1, MT-ND2, EPHA2, ATP9B, TNFRSF10D, MAB21L3, SPRY4, KCNMA1, MTND4P12, ITGA2,
NEDD4, TMEM212, ASTN2, MMP1, TANC2, KRT18P31, SULT1B1, ARHGAP22, C4orf36, FOXC2, METTL21A, RGS4, ADAMTSL3, PARP15, NR2F2, MDFI, FAM241A, ASB3, BTBD18, SIPA1L3, KIAA1549L, TBX3, SLFNL1, ORC4, SEC14L1,
MYO10, CNKSR3, CEP170, KIAA1328, TFAP2A, CYP3A5, RPAP2, RP11-192H23.4, HERC4, CYSLTR1, DENND3, SAMD11P1, ARHGEF28, POLR2J3, C15orf40, RP11-253M7.3, TRA2B, RP11-346C16.2, CFAP54, TRHDE, CFLAR, PPP1R26P1, LY6G5B, SSTR1, CBL,
ABL2, MIPOL1, RASEF, FRK, WDPCP, ATXN2, ITGA3, CHD2, PDE12, KPNA5, AAK1, GCSAM, L2HGDH, MORC4, MED17, FSIP2, CCDC125, COL13A1, ORC6, NAV1, NOPCHAP1, NKTR, HIPK2, EIF2AK4, RP11-98J23.1,
KLF6, MTATP6P1, TBC1D8B, F2RL2, PCDHA4, CEP95, ASPH, NFAT5, KYNU, ETF1P2, GPATCH2L, NET1, DOCK7, FGF5, TYRO3P, AMDHD1, USP36, AC063976.7, FAM228B, LRCH4, INTU, RP11-640N20.1, RP11-567G24.1, ABHD17AP3, GJC1,
ATP2C2, TIPARP, SH2B3, CREB3L2, BLOC1S6, ABI2, KLRD1, SLC4A7, RP11-332O19.2, MIDN, SPRY2, SERPIND1, SCN3B, SPC25, DLG1, ARID1A, KIR3DX1, CHEK1, MAMDC2, FEZ2, ODF2L, RP11-10O17.1, ZNF562, PXN, ITGA6,
HMGA1, CIDEA, SLC38A9, CCND1, LIMD1, DPY19L2P2, E2F7, KCNB1, HNRNPA1P49, DCBLD1, YOD1, CDC42EP3P1, REL, DOCK10, KRT18P57, SPOCD1, SYNRG, SFT2D2, TMEM182, RBMS2, ZNF507, RP11-359E7.3, MT-ND3, TMEM45A, TMPPE,
OR7E43P, SPACA6, C6orf141, P3H2, BDNF, ZBTB8B, C5AR1, CDK6, MT-ATP6, PTPRK, RGMB, PLCH2, SERPINB7, PDLIM5, CCDC122, GOSR1, FTO, NAV3, CYP27C1, ACOT11, UTP20, ANKRD50, SLC45A3, USP15, HOATZ,
AMD1, OR7E39P, HNRNPA3, LRIG2, ITGB1, MARK3, HLA-DQA1, KCNH6, POU2AF1, LRCH3, AC008522.1, MILR1, ST3GAL2, MEAK7, TSSC2, ZNF207, PIAS1, RP5-1068B5.1, SOX9, MOB1B, CLN5, ADAMTS6, PCNX4, TLE4, CPEB2,
PFKFB1, MTCO1P27, AC004920.2, CDKL5, MAPK8, C2CD3, NAV2, WDR26, ZNF215, CTB-75G16.1, ATP10B, DUSP4, DRP2, MYORG, PHACTR4, UBE2K, TOR4A, AK3P5, RP11-193I22.2, DIP2C-AS1, IKZF3, AC016549.1, RP11-474D14.2, RBBP6, MT-ND4L,
EPB41L4A, TMEM88, LRRC8C, HMGB1P19, PLCXD1, EPHB2, DOCK4, TAGLN3, DNAJC10, PSME4, RP11-848G14.5, MTRFR, FAM221A, U2AF1, NCEH1, NFE2L3, AL136097.1, SCUBE3, SLC25A2, SGIP1, TJP2, RP11-153M7.3, CSNK1D, HNRNPRP1, C1orf210,
STARD8, PMM2, KRTAP4-9, STKLD1, PGM5P2, EPHA10, SMG1, EID3, RP11-244F12.1, OXSR1, ID1, HERC2P9, FMN2, RAI14, PHLDA1, DAPL1, LRRC4, OPHN1, BBS5, GPR132, EFHC1, LRRC37A2, RPS24P8, NOC3L, IQCN

Transcription factor: HMGA2 (high mobility group AT-hook 2)
